Transcription factor: MKX (mohawk homeobox)
Species: Homo sapiens
Database: ChEA3 tissue library, circulatory
Content: genes co-expressed with the factor in samples of this tissue

Co-expressed genes (300):
KB-1433G4.1, RP11-481H12.1, DSC1, CX3CR1, BMP10, HJV, ROBO2, HPSE2, ATRNL1, CCN3, IGHV3-66, ANTXR1, DSPP, GPR26, OFD1P9Y, MYH11, FAM216B, RP11-245G13.1, SLC6A1, TRABD2B, INMT-MINDY4, SGO1P1, OGN, CTD-2293H3.3, TMEM130,
PDE5A, MYL7, HYDIN2, RCAN2, RP11-656G20.1, BMP2KL, OR51A10P, IGHV3-19, APOB, MTND3P6, TRAV32, RP11-108N13.1, KCNA5, SGCD, ECM2, CCDC3, ENO1P3, UHRF2P1, TRAV8-1, AC012078.2, CYP4F12, CHRM2, HYDIN, ADAM20, TBX5,
SLC44A3, SYNPR, ITGA8, RANBP3L, C1QTNF7, KCNMB2, GDAP1L1, COL9A1, TRAV31, IRAG1, ZNF559-ZNF177, UBL5P3, CTD-2544L4.1, RP11-256K9.1, ANKRD6, RSU1P3, CSPG4P13, OR52T1P, MYLK, PLXDC2, RPL31P20, POF1B, AP000857.2, AC007000.10, APOBEC4,
AC139712.1, USH2A, IGHV4-31, ITGA1, UBQLN3, RAB40A, OR51I2, MTND1P16, IL5, KCNS3, NDUFB9P3, RPS10P21, CTC-325H20.7, FBXO32, IFIT1B, ARHGEF9, XAF1, SSPN, EFHD1, TRPA1, GNAO1, RP11-71C5.2, SORT1, RP11-787P24.4, BP-2189O9.2,
ANO1, RP11-472F14.4, DTX4, AC074367.1, IGKV1D-13, RP11-51E20.1, TTLL7, RP11-241F15.10, OR10J2P, CCSER1, RPL5P16, DSG1, OR52D1, SNRPGP13, FHL1, TMEM252, LRRC77P, RP11-462D18.2, STK38L, SYNPO2L, MASP1, SLITRK6, SPON2, GSTM5, RSPO1,
PRDM6, PAQR5, RP11-2A1.1, SLC51B, RP4-789D17.4, ADAMTS8, ST6GAL2, SEMA3B, PPFIA2, CATSPERT, IQSEC3, SLC38A4, BLZF2P, PPP1R12B, ZNF885P, RP11-114M1.3, COL14A1, ESR1, IFI44L, HMGCLL1, PGR, ZNF781, HTR4, FGF1, TAS2R41,
COL21A1, LRRC9, RP11-2G1.2, ZNF334, CADPS, ZNF33BP1, AC023271.1, AP000705.8, RP11-96C23.11, OR7K1P, DCN, PRKG1, CDK15, OR7E47P, SST, RABGAP1L, RP11-795J1.2, NKX6-1, NPPA, DMP1, THAP12P4, RP11-95J11.1, HBE1, AC005477.1, PRSS35,
MTCO2P11, RP11-342L8.2, HBBP1, MED14P1, ADCY10P1, NHS, NEB, OR51B2, TRAV26-2, AC104389.2, FTLP16, MTND2P17, SNAP25, DDX3P1, MAGEE2, FGF14, OSR2, HACD4, UBXN10, RP11-399D15.1, IGHV3-6, MTCO3P35, AOPEP, TRBV7-9, PGM5P4,
AMBP, ASS1P6, PGM5, AMZ1, PTPRO, PUDPP1, RP11-386M24.1, MTCYBP16, RP11-467I20.5, LASP1NB, MTND4LP3, CPED1, ADAM33, BRINP3, RPS20P20, CAPN3, TNFRSF19, RP11-748L13.7, SYNPO2, PCDHB12, ELANE, SMPDL3A, TMEM47, MDH1B, GOLGA8J,
DNM3, AC159540.14, CORIN, TRANK1, DENND2A, CLEC4F, GARIN6, SLC25A27, SGCZ, PRELP, CDX1, MYH2, LUM, MAOB, TCF21, MYO1H, BDKRB2, MFAP4, AC091813.2, DLG2, COLQ, GUCY2C, TAS2R62P, MTCO1P35, MTND1P24,
CMKLR1, CH17-13I23.2, IGKV3D-15, GNG5P1, ECHDC2, BX004987.1, SHC4, SCML2P1, MROH3P, OR51B8P, AL354822.1, EPHA7, ASPN, OR51K1P, CYP4V2, FILIP1L, LCE2B, GOLGA8N, TRPC5, CTC-295J13.3, CALY, ASPG, RASL12, GRIA1, AC024067.1,
RIPOR3, ANOS1, MAGI2, P2RY13, ZNF248, METTL24, DEFB108E, AC005539.2, LHX4, ZNF528, RP11-403E24.1, KRTAP11-1, SYT2, SOX6, ZNF83, RP11-588F10.1, ELAVL4, LCE2C, HCN1, SMOC2, RP11-618K16.4, UBE2V1P7, RP11-144M17.1, OTOGL, FIBIN
